NRXN3 (Homo sapiens): relations recorded in curated interaction databases

NRXN3 interacts with AFDN (BioGRID/HPRD) [PMID 9707552]; CAMKV (IntAct/BioGRID) [PMID 28514442, 33961781]; CASK (HPRD) [PMID 8786425]; CBLN4 (IntAct/BioGRID) [PMID 28514442, 33961781]; CSTL1 (BioGRID) [PMID 33961781]; DNAJC5 (IntAct/BioGRID) [PMID 29997244]; GPR183 (IntAct/BioGRID) [PMID 26186194, 28514442, 33961781]; HADHA (BioGRID) [PMID 33961781]; HTR6 (IntAct/BioGRID) [PMID 28298427]; LRRTM3 (BioGRID) [PMID 33961781]; LRRTM4 (BioGRID) [PMID 33961781]; MYC (IntAct/BioGRID) [PMID 21150319]; NLGN1 (BioGRID) [PMID 8576240]; NLGN2 (BioGRID) [PMID 8576240]; NLGN3 (BioGRID/HPRD) [PMID 8576240]; PAX4 (BioGRID) [PMID 32296183]; PDPK1 (IntAct/BioGRID) [PMID 32707033]; PIP5K1A (IntAct/BioGRID) [PMID 26186194, 28514442]; PIP5K1P1 (BioGRID) [PMID 33961781]; PYHIN1 (BioGRID) [PMID 28077445]; TAFA1 (IntAct/BioGRID) [PMID 28514442, 33961781]; TAFA4 (IntAct/BioGRID) [PMID 28514442, 33961781]; TUB (BioGRID) [PMID 33961781].